# ureter

Organism: Drosophila melanogaster
Source: FlyBase phenotype annotations (phenotypic class, or the anatomical structure affected)

Proximal segment connecting a pair of Malpighian tubules to the alimentary canal. The ureter is surrounded by longitudinal and circular muscles.

Genes whose perturbation gives this phenotype (2):
- trh (trachealess): trh<1> PMID:10502111
- kkv (krotzkopf verkehrt): kkv<1> PMID:10502111

Further genes annotated to more specific terms (2):
ct Kr

Identifier: FBbt:00005793
Parent terms: is a Malpighian tubule segment
Child terms with annotated genes: embryonic/larval ureter (1); adult ureter (1)
